# Mineralocorticoid deficiency

Organism: Homo sapiens
Source: DisGeNET, all sources
Class: Disease or Syndrome

Score below 0.1, mostly text-mined (6):
POMC, CYP2C19, CYP21A2, HSD3B2, MC2R, REN

UMLS: C1955743
